negative regulation of glycogen (starch) synthase activity (GO:2000466)
Homo sapiens, miEAA, GO Annotations indirect mature

microRNAs (71):
hsa-miR-374b-5p, hsa-miR-15a-5p, hsa-miR-29a-5p, hsa-miR-3065-3p, hsa-miR-203a-3p, hsa-miR-383-3p, hsa-miR-5692b, hsa-miR-29b-3p, hsa-miR-183-5p, hsa-miR-26a-5p, hsa-miR-942-5p, hsa-miR-346, hsa-miR-744-5p, hsa-miR-5683, hsa-miR-8064, hsa-miR-410-3p, hsa-miR-1185-2-3p, hsa-miR-1277-5p, hsa-miR-5692c, hsa-miR-33a-3p, hsa-miR-9-5p, hsa-miR-98-3p, hsa-miR-1910-5p, hsa-miR-99b-3p, hsa-miR-182-5p,
hsa-miR-224-5p, hsa-miR-3606-3p, hsa-miR-6083, hsa-let-7f-2-3p, hsa-miR-26a-1-3p, hsa-miR-501-5p, hsa-miR-409-3p, hsa-miR-4643, hsa-miR-15b-5p, hsa-miR-616-5p, hsa-miR-4789-5p, hsa-miR-548c-3p, hsa-miR-8485, hsa-miR-29a-3p, hsa-miR-16-5p, hsa-miR-425-5p, hsa-miR-1246, hsa-miR-195-5p, hsa-miR-27a-3p, hsa-miR-26b-5p, hsa-miR-199a-5p, hsa-let-7a-3p, hsa-miR-5011-5p, hsa-miR-374a-5p, hsa-miR-190a-3p,
hsa-miR-1297, hsa-miR-377-3p, hsa-miR-513c-3p, hsa-miR-96-5p, hsa-miR-513a-3p, hsa-miR-149-5p, hsa-let-7b-5p, hsa-miR-769-5p, hsa-miR-409-5p, hsa-let-7c-5p, hsa-miR-4465, hsa-miR-155-5p, hsa-let-7f-1-3p, hsa-miR-5697, hsa-miR-129-1-3p, hsa-miR-369-3p, hsa-miR-92a-3p, hsa-miR-877-3p, hsa-let-7b-3p, hsa-miR-6787-3p, hsa-miR-1185-1-3p
